glucan catabolic process
Pseudomonas aeruginosa PAO1, Gene Ontology annotations

The chemical reactions and pathways resulting in the breakdown of glucans, polysaccharides consisting only of glucose residues.

Identifier: GO:0009251
Synonyms: glucan breakdown; glucan catabolism; glucan degradation
Parent terms: is a polysaccharide catabolic process; is a glucan metabolic process
Child terms with annotated genes: glycogen catabolic process (2); alpha-glucan catabolic process (1)
Aspect: biological process
Evidence codes: IBA biological aspect of ancestor

Genes annotated directly (1):
- bglX (beta-glucosidase): involved in, IBA

Further genes annotated to more specific terms (3):
PA2160, glgP, PA2162
